Set: PC(18:1(9Z)/22:5(7Z,10Z,13Z,16Z,19Z))
Species: Homo sapiens
Database: Harmonizome dataset HMDB Metabolites of Enzymes
Link: http://www.hmdb.ca/metabolites/HMDB08122
Set type: metabolite
Association: protein-metabolite associations by manual literature curation
Measurement: association by literature curation

Genes (77):
- ABCB4 (ATP binding cassette subfamily B member 4)
- APOA5 (apolipoprotein A5)
- ARFGAP1 (ARF GTPase activating protein 1)
- ATP10A (ATPase phospholipid transporting 10A (putative))
- ATP10B (ATPase phospholipid transporting 10B (putative))
- ATP10D (ATPase phospholipid transporting 10D (putative))
- ATP11A (ATPase phospholipid transporting 11A)
- ATP11B (ATPase phospholipid transporting 11B (putative))
- ATP11C (ATPase phospholipid transporting 11C (ATP11C blood group))
- ATP8A1 (ATPase phospholipid transporting 8A1)
- ATP8A2 (ATPase phospholipid transporting 8A2)
- ATP8B1 (ATPase phospholipid transporting 8B1)
- ATP8B2 (ATPase phospholipid transporting 8B2)
- ATP8B3 (ATPase phospholipid transporting 8B3)
- ATP8B4 (ATPase phospholipid transporting 8B4 (putative))
- ATP9A (ATPase phospholipid transporting 9A)
- BDH1 (3-hydroxybutyrate dehydrogenase 1)
- CEPT1 (choline/ethanolamine phosphotransferase 1)
- CHKA (choline kinase alpha)
- CHPT1 (choline phosphotransferase 1)
- CLC (Charcot-Leyden crystal galectin)
- LCAT (lecithin-cholesterol acyltransferase)
- LPCAT1 (lysophosphatidylcholine acyltransferase 1)
- LPCAT2 (lysophosphatidylcholine acyltransferase 2)
- LPCAT3 (lysophosphatidylcholine acyltransferase 3)
- LRAT (lecithin retinol acyltransferase)
- LYPLA1 (lysophospholipase 1)
- LYPLA2 (lysophospholipase 2)
- MOGAT2 (monoacylglycerol O-acyltransferase 2)
- PCTP (phosphatidylcholine transfer protein)
- PCYT1A (phosphate cytidylyltransferase 1A, choline)
- PCYT1B (phosphate cytidylyltransferase 1B, choline)
- PEBP1 (phosphatidylethanolamine binding protein 1)
- PEBP4 (phosphatidylethanolamine binding protein 4)
- PEMT (phosphatidylethanolamine N-methyltransferase)
- PITPNA (phosphatidylinositol transfer protein alpha)
- PITPNB (phosphatidylinositol transfer protein beta)
- PITPNM1 (phosphatidylinositol transfer protein membrane associated 1)
- PITPNM2 (phosphatidylinositol transfer protein membrane associated 2)
- PITPNM3 (PITPNM family member 3)
- PLA2G10 (phospholipase A2 group X)
- PLA2G12A (phospholipase A2 group XIIA)
- PLA2G12B (phospholipase A2 group XIIB)
- PLA2G15 (phospholipase A2 group XV)
- PLA2G1B (phospholipase A2 group IB)
- PLA2G2A (phospholipase A2 group IIA)
- PLA2G2C (phospholipase A2 group IIC)
- PLA2G2D (phospholipase A2 group IID)
- PLA2G2E (phospholipase A2 group IIE)
- PLA2G2F (phospholipase A2 group IIF)
- PLA2G3 (phospholipase A2 group III)
- PLA2G4A (phospholipase A2 group IVA)
- PLA2G4B (phospholipase A2 group IVB)
- PLA2G4C (phospholipase A2 group IVC)
- PLA2G4D (phospholipase A2 group IVD)
- PLA2G4E (phospholipase A2 group IVE)
- PLA2G4F (phospholipase A2 group IVF)
- PLA2G5 (phospholipase A2 group V)
- PLA2G6 (phospholipase A2 group VI)
- PLB1 (phospholipase B1)
- PLCD3 (phospholipase C delta 3)
- PLD1 (phospholipase D1)
- PLD2 (phospholipase D2)
- PLD3 (phospholipase D family member 3)
- PLD4 (phospholipase D family member 4)
- PLD6 (phospholipase D family member 6)
- PLSCR1 (phospholipid scramblase 1)
- PLSCR2 (phospholipid scramblase 2)
- PLSCR3 (phospholipid scramblase 3)
- PLSCR4 (phospholipid scramblase 4)
- PLSCR5 (phospholipid scramblase family member 5)
- PLTP (phospholipid transfer protein)
- PNPLA6 (patatin like domain 6, lysophospholipase)
- PTDSS1 (phosphatidylserine synthase 1)
- SCGB1A1 (secretoglobin family 1A member 1)
- SGMS1 (sphingomyelin synthase 1)
- SGMS2 (sphingomyelin synthase 2)
